Organism: Homo sapiens
Source: Harmonizome dataset NURSA Protein Complexes
Set type: protein complex
Association: protein-protein complex associations by identification of protein in complex recovered using IP-MS
Measurement: protein complex by immuno-precipitation followed by mass spectrometry

Genes (206):
USP9X, DDX23, ZC3HAV1, HSPA1L, USP28, FNBP4, USP39, RIF1, SRPK1, RPL13, DDX21, SMU1, GEMIN5, SFPQ, RBM25, GTF2I, PRRC2A, CCAR1, RBM6, RPS4X, DIDO1, HLTF, RPL7A, SF3B3, DDX42,
NUCLEOLIN, FUS, KIF23, ARHGEF2, HNRNPA1, TPX2, RELA, DDX52, PIAS2, RBMXL1, CCT3, RAVER1, TFIP11, YLPM1, DDX17, UBAP2L, SF1, TOP2A, RPL10, ZGPAT, SNRNP70, RPL4, LAS1L, ILF3, HNRNPH3,
FKBP15, EIF4G1, TAF15, SNRPB2, TCOF1, EWSR1, DHX9, HNRNPUL1, DDX3X, SUGP1, SERBP1, PRPF40A, CBX8, VIM, RPL17P39, EFTUD2, CPSF6, CDC5L, ESAM, RBM39, SF3B4, PARP1, DDX46, PRPF6, DNAJC8,
PDXDC1, PRPF3, MAD1L1, RBM10, HSPB1, SMNDC1, ANLN, SF3B2, RPL10A, CCT4, TPR, SNRPA1, RPL7, GIGYF2, SYMPK, NUDT21, DDIT4, EIF4A1, FIP1L1, HSPA5, TRIP13, ARGLU1, CHERP, TTK, RPS3A,
HEXIM1, MATR3, RFC3, RPS2, PPP1CB, WBP11, CEP170, HNRNPK, RUVBL1, TOP1, PRPF8, GTF2IRD1, CD2BP2, MYH9, RPLP0, TANC1, KHDRBS1, RPS3, DSP, RACGAP1, KIF22, RCN1, RECQL, PDS5B, SMARCA4,
HDAC1, U2SURP, RPL8, MAD2L1, ILF2, GATAD2B, DDX5, PRP4K, EIF4A3, SCAF11, WIZ, PRPF4, PTBP1, SP1, PCMT1, NUMA1, XRCC6, CNOT1, RPRD2, IK, DNM2, HSPA6, SEPTIN9, RBM42, SF3A1,
PACSIN2, RFC4, MKI67, SNRPN, SART1, HSP90AA1, YBX1, PAXBP1, WRN, SNRNP40, HCFC1, CCT5, PUF60, CLASP2, BAG4, CUL2, PRPF31, CCAR2, PNO1, U2AF1, SF3B1, TOP2B, PRKDC, ZC3H14, PDS5A,
NPM1, HSPA8, RBM15, RPS8, RFC2, DDX3Y, CPSF7, RANGAP1, PCBP2, SNRNP200, MTA2, PKP3, NONO, HNRNPA2B1, RPL3, SCYL2, DHX15, PCBP1, U2AF2, HSP90AB1, SF3A2, HSPA1B, TUBB, PRDX6, RBM17,
SFSWAP, RPL6, SF3A3, TARDBP, RBM14, TUBA3E

Set: BL1308 (WRN)
